Organism: Homo sapiens
Source: Harmonizome
Statements describing functions of genes distilled from biomedical publications

## plcg1protein
Genes: KDR, VEGFA

## ikkrelated
Genes: IFNB1, NFKB1, TRAF3IP2, TRAF6

## triplex
Genes: BCL2, DHX9, JUN, MYC, ORC4

## hsp90senp3
Genes: HSP90AA1, SENP3, STUB1

## nonlabor
Genes: CRHR1, TAGLN, TNFRSF1B

## mgarp
mitochondria-localized glutamic acid-rich protein.  (NCBI Entrez Gene Database, 84709)
Genes: MGARP, SP1

## dasatanib
Genes: CD40, CD40LG

## hgbalpha
Genes: HBA1, HBA2, HBB

## withaferin
Genes: AKT1, GFAP, MAPK14

## radixinmoesinbinding
Genes: PRDX1, NHERF1

## transfactors
Genes: KLF4, RET

## rs3812153
Genes: ELOVL4, PRPH2

## nkp46dependent
Genes: KLRK1, NCR1, WAS

## cia
Genes: CD44, HTATIP2, HTRA1, IFNG, MMS19

## pi3kpten
Genes: EGFR, PEAR1, PTEN, TOB1, TRPC6

## hpa3b
Genes: ITGA2B, ITGB3

## mallorydenk
Genes: EZH2, UBD, UFM1

## abbreviated
Genes: BIRC5, MAD2L1, PRNP, UBD

## w515lk
Genes: FH, JAK2, MPL

## inductiion
Genes: FGFR1, MUC16

## ghreceptor
Genes: GH1, GHR

## ppgalnact6
Genes: GALNT6, ST6GALNAC1

## growths
Genes: BCL2L12, GHRL, KPNA2, KRAS, NDC80, NUF2

## fgfrtacc
Genes: FGFR1, FGFR3, TACC1, TACC3

## positronemission
Genes: PDE10A, SLC6A9

## g1p3
Genes: IFI6, PRINS

## tiprl
TOR signaling pathway regulator. TIPRL is an inhibitory regulator of protein phosphatase-2A (PP2A) (see PPP2CA; MIM 176915), PP4 (see PPP4C; MIM 602035), and PP6 (see PPP6C; MIM 612725) (McConnell et al., 2007 [PubMed 17384681]).[supplied by OMIM, Nov 2010] (NCBI Entrez Gene Database, 261726)
Genes: PPP2CA, TIPRL

## apotosis
Genes: BID, CDKN1A, CHMP5, CTSB

## oat1b1
Genes: SLCO1B1, SLCO1B3

## unpleasant
Genes: ADORA2A, COMT, FAAH, OPRM1, SLC6A4


Collection: GeneRIF Biological Term Annotations
